Organism: Homo sapiens
Source: ChEA3 tissue library, circulatory
Content: genes co-expressed with the factor in samples of this tissue

Co-expressed genes (300):
UBE2T, HROB, CENPS-CORT, NCAPH, RPL12P14, BEX5, CCNB1, POLE2, BIRC5, RP11-62J1.3, CENPW, RTN4IP1, BORA, RAE1, SSC4D, MTFR2, DSN1, CDK5RAP1, ACAT2, RIBC2, CENPM, COQ3, RFC2, APOBEC3B, RFC5,
NUP35, RFC4, PTTG1, EIF2B3, CKS1B, MCRS1, GINS2, C6orf52, CHAF1B, CDC45, CCNB2, NUP37, SPC25, RP11-108M9.5, SLC25A17, MRTO4, ACTL6A, TMEM106C, STMN1P1, AURKB, ZNF684, SYCP2L, ZFP69, PRIM1, KPNA2,
RAB41, FAM86JP, CDCA8, DCPS, CCDC138, KIF22, FASTKD5, TSPAN1, HJURP, DBIL5P, RPA2, APTX, NUP107, NEK2, CTSV, RAD54B, EXOSC5, KANSL2, CENPS, HAUS1, RP13-228J13.5, SLC25A19, ZNF98, ERICH6, SENP3-EIF4A1,
CDCA7, HYLS1, CEP15, WDR53, TSFM, CLDN22, CENPH, CDKN3, RP11-201K10.3, UBE2C, PIGU, THOC5, SLC25A14, POC5, ZNF530, GNL2, DUX4L37, RPS20P35, KIF18A, ERAL1, SNRPCP3, CCT5, GCSHP5, CEP85, NUP93,
RP11-23J9.7, EXOSC10, LGALS4, KIF24, CDC20, MRPL2, CIAPIN1, CDCA5, AURKA, DEPDC1B, ZNF816-ZNF321P, AKAP17BP, CDC25C, POLR2F, MYT1, LDHB, DNAJC9, RPP40, LIPT1, UMPS, RP1-309K20.6, ZHX1-C8orf76, ZNF410, PMS2P4, CCT2,
NELFCD, OIP5, LLGL2, NME1, MNS1, TUBA1B, ZWINT, MCM7, AC064850.4, TADA1, ACTG1P20, TIMM17B, MRPS15, PHKA1P1, HAUS7, ENO1, EEF2KMT, ACTRT3, PSMC4, SPAG5, RPS26P6, PRDX1, PMS2P7, WRAP53, FUNDC1,
ORC1, DRC4, PA2G4, DRC5, LAS1L, TPX2, EEF1E1P1, RP11-278C7.1, RP11-1072C15.1, PIF1, RPL13AP25, KLF17, ACYP1, DUS2, MELK, TK1, KIF2C, MCM5, RPS12P28, MRPL39, NUP85, TUBA1C, RACGAP1, METTL1, TBCE,
DUTP1, CENPA, BCS1L, FBXO43, AADAT, NR2C2AP, RP11-142C4.4, MT2A, PRH1-PRR4, CLCN3P1, PPT1, RPF2P1, FASTKD3, PHKG2, SNRPD1, FEN1, RTCB, METTL17, NUDT1, VDAC3, POLR3F, TIMCC, POLR2C, MRPS9, KRT18P7,
EIF3I, CTNNBL1, RUVBL2, RPL26L1, SUCLG1, RP11-84C10.1, RGS20, WDR4, STIL, TUBBP5, HAVCR1, KNSTRN, MRPL51, SLC25A5, MYBL2, SLC22A16, C4orf50, NELL1, VBP1, GS1-124K5.12, PRPF4, CHCHD3, CWF19L1, PPIH, DDX19B,
MT1E, RBMS2P1, RP11-651P23.2, RP11-83M16.3, EBP, HACL1, RP11-637O19.3, COPS3, FDPSP3, PEMT, AC092573.2, HMGN2P19, CH17-39B16.1, ATP6V0E1P2, ABCD1P2, CTB-1144G6.5, DCAF13P1, CTD-3145H4.1, RBISP1, OR11K2P, SDAD1P3, RP11-429P7.1, RPL23AP29, RP11-486M3.2, CTC-523E23.10,
OR4F4, RP11-359P18.1, RP11-170L3.7, XXBAC-BPGBPG24O18.1, SEPTIN14P1, DBF4, ARL2BPP6, SEPTIN14P24, RP11-321L2.3, AC011998.2, RP11-812E19.5, OR4F5, DSG4, AP000593.5, AP000275.64, GRM5, THAP12P5, TBC1D26, MED28P8, SPAG11A, SLC6A2, TMPRSS15, OR5AZ1P, RP11-552J9.9, NPM1P28,
SUMO2P20, GLULP6, MTND2P31, DNAJA1P1, KRT18P37, OR4F17, IGHV3-16, CENPN, ARFGAP2, RPL18AP7, HMGB1P26, NLRP13, AD000091.3, NCAPG2, COX6A1P3, RPL21P110, RP11-156F23.2, XAGE5, BLM, H2AZ1, HMGB1P42, HMGB1P48, MED15P7, RNASEH1P2, RAN

Transcription factor: ZNF695 (zinc finger protein 695)
